Organism: Homo sapiens
Source: Harmonizome dataset DepMap CRISPR Gene Dependency
Set type: cell line
Association: gene-cell line associations by sensitivity of cell line to gene knockdown
Measurement: relative cell proliferation

Genes (1896):
INPP1 POLI CCDC150 SYT4 ARMC2 IL7R FBXO39 CD28 ADAM17 AOAH PRSS54 PCP4L1 C9orf153 LPCAT2 ZNF502 KRTAP19-2 ITGB3BP ARL13A PALLD PTCHD1 GNA12 DNASE2B PRKD1 AKAP19 SLC10A5
CNR1 DNAAF4 GDNF ANO6 CATSPERT TAB3 ADAM28 CYSLTR1 DERA C1orf21 BPIFC KBTBD12 ZPLD1 PIP4P2 SMCO1 C8orf48 LPAR3 PDZD9 PCOLCE2 ADD3 ZNF708 LRRIQ3 STK33 SH3BGRL2 HACD4
SOSTDC1 TET1 FAM227B SLC39A8 IAPP AMPD2 PTS GPALPP1 NABP1 SPINT4 APOF TXNDC16 PLSCR1 SPDYA SCEL DNAAF6 FRMD5 APOO CREB3L4 HMGCS2 GNA14 SGTB RPGRIP1 GPR63 PGAP1
MINK1 GBP7 CLEC4A G6PC2 SLC9A7 HPR GK2 ZNF311 PATL2 CKLF FMO2 ZFYVE9 ZNF711 SCN11A GPRC5D CFAP58 ARMCX1 FKBP14 ABCA5 ZNF510 GABRA6 FZD7 MBD1 CPB1 NOSTRIN
FNBP1L IVL SLC30A6 NAT2 RASA1 CHRM2 PIGA ANK2 SPANXN4 FASTKD3 PPFIBP2 TMEM218 SPEF2 MT4 PCDH12 MYNN STARD4 SCIN UPRT KCNA2 RAB2B LGI3 FGG ABCA9 EVX2
TCEAL7 CUTC ACSM1 TMEM184C CSF1 CD86 PLCL1 RBM41 GPX7 LYVE1 ERCC5 ERAP1 PCDHB11 MAN2C1 AGGF1 C1S ALS2 CIBAR1 SLC25A21 NHLRC4 CD37 C14orf39 NPFFR2 TDRD6 AMZ2
LEAP2 RBAK DIAPH2 PIK3C2G CEP15 AKAP14 ADAM32 PPP3CB TNFRSF10A ALDH1A2 MIA2 APOBEC3A APPL1 PWWP3B ERLN TNMD ANP32B ZNF843 MAGEB4 HYKK MAS1L ZNF280C LITAF HIGD1C EN1
SEMA4G PRNP BCAP29 EFNB2 ALDH1L2 RPGR KCNAB3 CCNYL1 LRRC34 PVALB RNASE2 NXF3 TNFSF12 CCDC126 GPR39 SAT1 OLR1 ERP44 CNRIP1 EPS15 ZNF880 CCNE2 ACAT1 ARMCX3 ADD2
FN3K ASPDH GZMK KLRD1 SLFN14 NEMP2 ADAD1 PTPRO ACVR2A SEL1L2 TEX47 IL37 MAT2B KANK4 TAS2R9 MMP10 RNF133 F2R RPGRIP1L SH3GLB1 ZNF709 ZNF782 GCNA ZNF385A AHSA1
MTTP BRME1 WDR47 PGC ITGB8 ZNF99 MAGEB5 DRAM1 NREP SCN3A PAIP1 C1orf54 NME8 LRRC39 DEFB1 CYP4F22 LRRN1 MCHR2 ZNF503 KRT40 PARPBP FCER1A CAVIN3 PDCL2 TRIM31
UGT2B15 DGKI PAQR5 TDRD10 ZNF790 IL5 FLG2 DNAAF11 ATAD1 FAM161A IFIT1B CD163 PABPC1L BEAN1 ABCA6 SLC35C1 MS4A6A USP54 R3HCC1L ZNF433 ST8SIA6 MAZ BTRC MPEG1 RFTN2
RADX SULT2A1 PDK1 SERPINA7 GPSM2 APOBEC1 C3orf22 NME9 TRIM13 DENND2C CHAD PLCL2 TEX38 TSPAN12 C15orf40 CARF PPT2 INHBB NLGN2 CASP3 TMCC3 CLTA PANK1 IFT88 CSGALNACT2
ARL1 ZNF480 OGN CNTN6 MAGEC3 KLK5 NUMB TRAFD1 ZMYM1 PALMD ACSL6 CRY1 L1TD1 HESX1 CARD8 AOPEP CIDEC AIDA ATP5MJ RTL5 CRIP3 ATP1B2 CFAP92 ST3GAL3 ARHGAP15
EPHA6 ZBTB33 EDNRB TSHB AQP2 WNT10B KLHL20 ANKRD45 TTL ARHGAP19 ZC3H15 TEX19 SALL2 DYRK4 BORCS5 LACTB2 F8 GABRA2 DNAI3 HNRNPH2 PIGB GUCY2F HS3ST5 HOMEZ CD82
SP7 GLYATL3 TAS2R7 PPFIBP1 TMEM38B BEX4 MGAT4A EVI5 KPTN HLTF FXYD4 MIPOL1 CNTNAP2 PAQR8 IQCB1 PLCB1 CLTRN KCNJ8 ARSK TXK SELENOP SLC38A6 CABP7 MEDAG MAGEB3
CHIA AGR3 RHBDD1 NEXMIF TSPAN2 GNAI1 NPY APEH PRR23A GPR65 C2orf15 ZNF641 MC4R ZFP37 TRPC5 INKA2 RGS9 UBE4A ANKMY2 REC114 CCDC152 CSPG5 PARP11 PIANP DAAM1
GLRX2 ANGPT1 M6PR RWDD3 CRYZ PCDHA6 ZNF501 FAN1 DEFB128 WDPCP PLPPR4 ARHGAP30 C14orf119 PCDHGB1 CHN1 CLEC6A MSANTD4 ZNF445 DNAJC12 FAM181A SGK3 ZSCAN23 ANO10 TTC32 VANGL1
ZNF169 PRKACB ITIH1 SEC22C ZNF347 MAPDA TRPM3 ARL14 TENT5A NAT1 BEND4 CELF5 DNHD1 CHRNA7 MOV10 NCKAP5L CCDC63 ING4 CDK19 ZNF440 DOK5 PLAUR PARD6A DSG1 GPR174
CCDC50 PDCD4 IL36B IL1RAPL2 DCUN1D5 ZNF124 C6orf163 PRKAG2 AP4S1 DMC1 RETREG1 ARMCX4 SLC46A2 TRIM67 BCL2L14 PARP2 METTL27 CD244 KRT1 CEP162 MS4A7 AASDH CTPS2 CYP2C8 PCDHGA2
SERPINB5 CERS5 CNPY1 FAM234B GRIK1 ENTHD1 PHACTR2 DMTN ZG16 PCDHGC5 SH3RF1 SEC14L2 HENMT1 IL12A BARX1 NXT2 CCDC66 TSPO2 CLEC2D FOXJ2 APLP1 DESI2 CYSLTR2 PTBP3 SERPINI1
ZNF564 UGT2B17 TEF DSEL GHDC ZNF251 PCDHA12 SPRED2 ADAMTS3 RFX4 RBM7 RAPGEF3 SLC30A10 PLAAT5 TBCEL MOSPD3 PCGF5 ODF2 GIMAP1 PSG9 CA2 TOMM7 FXYD6 CES2 RARRES1
CPXCR1 SLC2A14 SPATA4 ZNF726 SGPP2 BBS7 UGT3A2 CEP290 SLC22A13 ENPP4 UBL4B A1CF MAMLD1 CEP70 STK17B TMEM217 FAM171B ZNF607 ENAH DDX19B WFDC11 TMPRSS6 AKR1B10 ZNF189 ZNF383
ATXN7L2 PGAP6 SAMD9L SPATA32 IFT81 THEM4 KDM4D CEP76 BMERB1 C9 UBE2R2 CD53 LHX1 FKBP5 FAM47E ZNF175 HOPX SLC22A10 GGA1 MBD6 QPCTL BEX3 NXNL1 RFTN1 KIFC1
LCTL ZNF597 TRA2A ZNF280A ARL14EPL PDE3B EXPH5 CTXN3 NPHP1 SNTG1 TCF19 ACKR2 DENND1C LRRTM2 SNX13 RAB28 KLHDC1 NDRG1 MAP3K13 CD96 EFHB FNBP1 CCL25 AQP8 HTR3B
NEXN SLC18A1 LRIG2 GRM8 CEBPG PPBP SAT2 CBLN4 FAM47B SGCG NDST2 DDAH2 RLN3 TNP2 CLN5 CGN GRK4 TMIGD3 KATNBL1 PPP1R36 GNAO1 MAGEB1 OTOA SLC39A12 PCDHB7
ALKBH1 PTPN4 LRIF1 ZNF507 ZNF430 CLDND2 CAPRIN2 RASGRP4 NCK1 TP53I11 DGKA INSM2 FBXO25 UTP14C RGS13 RPL39L PCDHA2 NKX1-2 SRPK3 TMEFF2 MAGI3 KLHL22 TUB ANXA5 BMX
TOR1AIP1 CSTPP1 NHSL1 ZNF583 CD63 SQOR ATAT1 PHACTR3 SIRT1 FGF9 ABCD3 DCUN1D2 TMEM186 CLCA4 RAB5A SPIN3 RBM44 SLC66A3 TEX15 ZNF486 IGLL5 BPI PCBD2 ADGRL4 CCL7
TCN1 STARD3NL LIX1L LPCAT3 GALK2 TMEM167B NPEPL1 ACOT9 HRH3 ACER2 SPP2 APOL5 CRYGA TRIQK MARK1 SPART ZNF320 MYO1A PIAS3 RTL9 SLCO2A1 RAB3C TINAGL1 LAYN IL2
IFT56 ACE2 ICA1L SYDE2 VWF CALB2 PATL1 KLB TSPAN6 CHD1 SYDE1 LPIN3 CREB3L2 SLC4A9 PDE5A ZNF257 ADAM2 PMS1 AP3S1 HOXC13 DEFB112 RFESD SUFU SLC10A2 CYP4X1
AMT SEC14L1 TTN PRRT2 DENND2D TRH PLPP2 HSF5 LIPA STAT4 BAG4 C1orf162 MGST1 SPAG17 CRYZL1 MDFI TMEM135 CD59 CCDC68 EPS15L1 SAXO4 FGF11 CAMTA2 CRYBA1 CILP
ZYG11A COL7A1 ABCA10 HAO2 UQCC5 KLRG2 FRY MTFR2 PCMTD2 RAB2A TIPE2 NEIL3 NFE2 ARF3 DRAM2 CSNK1G2 FEZ2 DNAH7 APOOL SLC5A5 CRX FCGRT YIPF3 CEP83 HTR1A
LYPLAL1 ICOS MTHFD1L RDX CRTAM TMEM92 DCAF4L2 ZFAND4 C8orf76 BMP1 TMEM171 DEF6 GDF9 CLEC7A GDF3 DEFA6 SLC44A4 NARF KLHL18 NOL4 IFI44 MUSTN1 OSCP1 CCDC38 TAS2R20
C4BPB SYT17 DCAF8L1 HSPA1L CYSTM1 CXorf58 SYAP1 TGFBR1 CLEC5A JTB STX7 MYO9A MPIG6B TRIM72 ASB4 C2orf76 SNX5 CRHBP HMX1 CTSZ FUNDC1 CEP20 NAB2 CCDC121 RALGPS2
RBFOX3 EFCAB9 RNF17 B3GNT9 ADGRE3 C2CD4D PRG4 WDR31 GPR152 TMEM176B B3GALT1 INSYN1 WIPF3 MYBPHL TRIP10 IL6 PLAC1 TRIO C22orf42 SHANK1 DRC3 YY1AP1 CYTH3 P2RY2 CBX5
TJAP1 SCIMP TMEM128 NEK2 C4orf36 HTR4 LRRC8B PDP2 LRRC28 FAM241A ZNF230 PBK GJA10 IL18RAP C10orf71 C16orf54 DDX50 RIT1 PIGW ZNF608 ITM2B SENP8 NKAIN2 PHLDB2 RHOT1
GPBP1L1 SCUBE2 FRRS1L PAM ABCA4 STK3 RMDN1 HVCN1 SULT6B1 AKR1C2 PTPRJ CACNG5 KCTD18 CNN1 SEC14L4 PRKG1 ACVR1B TPBG DDX60L ANKRD27 APOBEC3H TXNIP PSG8 MX1 C5orf34
BOLA1 ARHGAP8 TMEM87A ARMH2 CLPS ACKR4 TACR1 ACAP1 TINAG CST8 MAP1S CHCHD10 ARV1 PAMR1 SGCZ RASL10A TENT5C MRFAP1 SRPX2 REM2 MATN4 ZNF354C CFAP69 GARIN6 INHBC
RLIM PPP1R18 ZBTB46 TNS2 FCGR2B FILIP1L ZBTB39 AKNAD1 YAF2 CD1A ZFP14 TMOD4 USP14 NEU1 DAB1 ZNF585B IFNAR2 ABLIM2 ARMCX2 PRKAR1A PRPSAP2 PRKCA TEC GPX5 NECTIN2
LMO3 MRAP2 NCOR1 TNFSF8 PRELP COL9A1 FILIP1 FAM120AOS AREG UBE2G1 BTBD7 TFPI ATP6V1B1 AMIGO1 DUSP29 RAB9B YBX2 CD300LD GPR37 NDUFS4 VSTM2B KRT78 CCDC191 NLRP4 NT5DC2
SLC16A4 FLVCR2 KLHL13 COL12A1 OARD1 GLRX TAS2R39 TMEM26 PIGY CCR1 CCDC110 GPR176 MLN IRS4 MIXL1 ACR PXDNL AP2B1 PAK3 MAJIN LEO1 DPYSL5 DRC12 MAL SPTBN5
MYADML2 BCKDHA FBXO9 TTC9 ARMCX6 PTCD2 ITGA2 SLC5A8 SNTA1 LAT2 LMAN2L SAMD13 LMOD3 SLC6A4 LRFN1 ENTPD4 APBA2 SLFN12 RHOXF1 FFAR4 KCNA6 EFNB3 GHR RALGPS1 BEND7
FAM13B CYP2B6 LTBP1 XKR3 CAMK4 IGFBP6 S100A8 BRINP3 ARL5C AXL EZH1 ZNF160 SLC25A40 MYH3 S100A14 ZNF219 KBTBD8 C21orf91 AMPH THEMIS SLC9A2 TENT2 RGS17 DMD DYNLT4
B4GALT5 GGCX CEACAM7 MB VAX1 LARGE2 THAP5 ZFP82 HMGN5 IFT38 BMPR2 ADAMTS20 RAB41 COCH CNOT6L USP16 MAPKAP1 TRIM14 GBP5 PAPOLG HOXC5 MYH4 HCRT COX6B2 TPRA1
ZNF681 MAPK14 POPDC3 MYLK TMC3 POLR3GL ATF7 LRRC8D LY96 MAMDC2 PCDHGB3 GRM5 ZBTB8B PCYT1B STX17 LHFPL4 LAP3 CCNE1 NIM1K POU2F1 ZZZ3 TK2 CCDC33 PCDHA1 ELF2
FKBP8 SLC35D2 MBNL2 RNF144A HIBCH MTF2 MAIP1 ARB2A TGFBR2 FAM107B NLK ERBIN PTN FHOD1 MATCAP1 TBKBP1 IRF1 KANK1 UBE2Q1 SMPD3 THUMPD2 FOXN3 CFAP70 TLK1 ATP8B3
ARRDC5 REG4 MARK4 DOCK10 TLR5 CALCOCO1 COX7A2L AP4E1 LYPD3 LASP1 MAPRE2 CALD1 CFAP44 PPP1R3C FBXO41 ZBED11 RDM1 KCTD21 CCDC102A MYBPH CSRP1 P3H1 SPNS3 SEPTIN4 CIMAP3
ZNF500 PSME3 PRPH FKBP7 MPPE1 IL18 MYOZ3 HIGD1A FOLR1 PRDM6 BOLL KCNH3 OSM CKAP2L SCGN HPGDS KLHL5 BPIFB4 SCRG1 P2RY12 CCDC9 MMADHC CD101 RAB27A C5orf52
LEKR1 RGN TBC1D10A DNMT3L SLC35F1 ITGAE CALML6 ZNF302 KANK2 RIPPLY3 RAD23A CALCA OTUB1 RBM45 ZSCAN5A SIAE LOXL3 ADGRG3 SNPH ZNF484 ANKRD23 CDC42SE2 LRRC19 BTBD8 FMO5
PAN3 KCNA4 LRRC36 PANK2 ZP4 KICS2 GIPC2 DAO TMEM150C MBOAT2 HORMAD1 SLC17A6 NAP1L1 PHKB DDR2 PRRG1 DPPA4 PSAPL1 HSDL2 KPNA4 CDC42BPA GPA33 PTGIR HOXC6 ARHGEF33
HOMER2 SPINK14 NIPA2 GPT2 TLR10 CCDC178 CCR5 GDPD3 SHISAL2A KRTAP4-9 COL25A1 ZNF660 CBX6 ZNF529 SHROOM3 PKD2L2 GRN RWDD2B SHOC1 TOX TTC24 ADCK1 RHOG KHDC1 AGTPBP1
KCNC1 PDE7A ZKSCAN5 CYP3A43 TPD52L1 MAP3K9 CYP2S1 SLC28A2 ZDHHC1 ANGPTL1 COMP GARRE1 CCSER1 PAN2 LYPD4 SIK2 CASKIN1 TULP3 SMOX SLC25A33 ZNF658 TCF7 EPN1 REPS2 TRPV2
RALBP1 SPMIP10 ZNF665 C19orf81 THEM5 B4GALT6 ZKSCAN3 PCNP MKRN1 ITIH2 MAGI2 ELAPOR1 UGT1A5 NNMT POGLUT2 DLX1 ALLC HR CDC25B IL20RA MTMR12 CD2AP TNS4 TMEM237 PFDN4
C5orf46 OPHN1 PER1 SLC49A4 GLIPR1L1 ESYT1 GCSAM SAA4 RHOD CCDC184 NCOA2 PHKA1 E2F1 RB1 C22orf31 TG TRADD PRRT4 C3orf62 ATRAID KCNH4 B4GALT2 STARD9 UCP2 MOB3B
RAD18 MINDY4 TBXT ZBTB9 CCNI HSPA12A DAPL1 ZC3H14 ERC2 CKAP2 CCDC183 ADORA2A ADAM30 TTBK2 EEF1E1 ZSWIM3 MLLT11 HHAT HOXB5 ZNF677 TMEM67 SOCS3 CITED1 ANXA9 THAP6
B4GALNT3 MYBPC2 CTTNBP2NL ZNF865 HHLA2 MECP2 RASSF3 TVP23A ACOT4 ZNF844 TIGD4 C4orf17 ANKRD34B MAGEE2 SPRED1 UBE2L6 ARHGAP29 ACKR5 TRPV6 TIPE1 MSH2 C1orf87 HIPK1 SETD9 DBNL
ZFPL1 GPR32 APBB1IP CUL4B TTC28 C1orf56 FSTL4 TAS2R13 MTMR14 PCDHB2 FSHR KL PRR16 KDELR1 TENM4 ACOT6 SLC25A45 ZNF485 TAC3 KRTAP19-7 MYL12A POLN HACD3 ADAM29 CPM
UCP1 ZDHHC18 PAGE4 M1AP SPAG6 EPN3 SELENOK NKAPL PROK1 BRPF3 MTIF2 ARX SAAL1 PTMS NAP1L5 HID1 SLC38A11 ZNF557 TRHDE CAPNS2 LELP1 IL20RB C16orf86 KRTAP3-2 DHRS12
TC2N PLS3 ZNF415 NEUROG1 HOXC12 CTLA4 PRR27 ECT2L TCTA PLIN4 UQCR11 VDR MAN2B1 ENPP3 CDX4 ADGRF5 PKNOX1 CD5 CCIN ACOX3 CST4 GFRA4 FNDC3B NSD2 TBC1D8B
SNX7 FHIP1A UNC13A ASIC3 BAG6 SMCHD1 TCTN3 ZNF253 FYN DBH CFAP47 DENND5B CLEC17A LRRC75B SLC46A3 ACCSL ASPNAT XAGE3 TMEM80 AMOT CES3 CSF1R TMEM174 GLIPR2 CRHR2
MEIOB KRTAP9-9 CABYR KLHL30 TUT7 CREBBP SULT1A1 SUCLA2 NABP2 IGFL3 SLC6A2 TIGAR GJB3 BAX MSX1 POSTN SLC39A1 RNF216 UBXN2B BZW1 SLC16A5 ESCO2 DEFB126 SYCP1 FOXP4
KCNA10 PROKR1 CST6 ETFA CASP8 SPCS1 VGLL2 ZNF749 NOTCH2 NCF4 KRTAP20-1 PARD3B HDGFL3 TMEM74 AQP9 SLC22A16 CLCN6 ZFP69B STMN3 PABPC3 STAT6 SMPDL3B PMP22 USH2A SLC35G5
ZNF22 CTNNA3 TSFM ZSCAN10 SELENOV CFAP276 BBOF1 COL4A1 TYW3 C3orf52 CSK SLC25A35 MORN2 CTH CDC14A GJA5 DAB2IP AFF2 ACOT8 WFDC13 ZNF260 SPEM2 CACNA2D4 SPATC1 SOX5
MAST2 GBA2 ZNF575 NCF2 KCNAB1 TRAK2 NAXD PCDHGA12 SP8 RASAL2 ZNF621 MAOB RNLS ICAM1 ANKRD39 PGBD1 SPAG8 TCHH CAMKK1 ONECUT1 BICD1 NCR2 ETV4 TMEM35A C12orf42
ALDH1A1 LRFN5 FBF1 SELENOW MAP3K3 TROAP OGDHL ERLIN2 BNIP3 SLC25A25 IL36R COX7B2 PYCR1 IQUB FAM216B PHLDB3 PGAM2 NACA2 GGT7 CASTOR1 LARP4B ZNF624 IFT25 LEMD2 CNTNAP4
CD200 C8orf34 TMEM50B C11orf91 ZC3H7A ARHGAP6 KHDRBS1 TRIM46 POM121L12 SMIM24 KRT28 GLO1 SESTD1 OOSP2 WFDC3 AFAP1 ALX3 FAM20C FUT3 TTF1 CD163L1 ZNF223 ZPBP CFAP73 VCF2
SCYL3 PLVAP RASGRF1 COL15A1 STAU2 LPA AKIRIN1 R3HDM1 CDH16 ERCC4 NCAM2 KRTAP9-6 ZNF20 SLC6A17 MAN1C1 TIGIT B4GALT3 FOXN2 LSM14A C1orf141 FBXL4 TAX1BP3 TUBG2 CBLN2 SCD5
VPS26C CD4 ZSCAN9 HEXD ICAM5 FKBP9 ADCY6 DNAJB13 IL1RAP TMEM8B KCNC4 GMPR2 ZNF34 INHBE ATP1B4 ZNF229 SLC7A9 PCCA SYNPO2L SETD5 UGGT2 WDR76 PDGFB NECAB2 LYPLA1
GML PRR11 ZNF77 FEZF2 ARHGAP11A PEX11B CCDC198 SELENBP1 CDH6 NT5DC3 ZNF48 PCSK5 UCN2 MAP3K5 ZNF620 RXFP4 RSBN1 CFAP95 CEP95 KY SLC12A5 ANKRD35 FAR2 C19orf44 TRAPPC13
CNPY4 CYP2D6 STK24 PROC TAS2R60 MAN2A1 UGT2B4 REP15 ABCG1 RSPO2 SLC25A41 MORN5 DMP1 DOCK6 ARHGAP27 H3-4 NOVA1 BMP6 NEUROD6 GALE SLC35G1 SMAP2 PGK2 ZNF451 SUCNR1
E2F3 CPA2 RAD23B TEAD3 EML2 STK26 SCGB1D4 LCE3A ERI3 ZSCAN29 DCAKD EPHB1 ATP1A4 USH1C KRTAP5-5 TACO1 CDC42EP1 ZNF43 ABCG4 TRHR SLC9C1 S100A4 CSN1S1 CLCC1 SMIM20
SLC38A4 CHST9 TMEM242 BSN LIN7C ZNF461 BKGD RNF123 SETD7 PYY PRDM8 RLF VN1R2 FGL1 ACTL7A BMP3 CCDC167 PDE1C SERPINA12 ANKRD52 CMTM2 SRMS REEP3 AMDHD1 SHE
ATP7B WFDC9 CYP4F2 SHPK MCPH1 ZFAND1 RBP1 TBX19 RAVER2 EFCAB11 TCHHL1 LAPTM4A VTI1B ROBO1 HCLS1 BCL9 PCP4 MRPL44 H1-2 TCFL5 NANOGNB ZNF341 DSPP SFXN3 ARHGAP32
CMTM3 VAMP4 H3-3B HAPLN2 RND2 SPATA31F1 CAMP BBS9 PJA2 PDE9A GYG1 ME1 MAPKBP1 MISO1 OTOF CDC50B COLQ ATP5PF GRM2 MOG BEX1 ANKRD31 EHD1 ARFIP1 BAG5
TMEM220 CD300LG ZKSCAN2 PLPP3 CNEP1R1 KDM4A HDGFL2 FCRL4 PPP2R5C ELOVL1 TAS2R16 USP3 ZNF442 CD3D KPRP ABHD10 EHF CWF19L1 PODNL1 EVA1C GORASP2 TDO2 DDA1 AADACL3 HNRNPUL2
SLC45A2 EEA1 MLF2 ARSJ STAT2 SUV39H2 MEX3B ZNF418 OSGEPL1 ERBB3 KCNH1 ABI2 MTERF3 C8orf74 CLGN TAS2R14 PLOD2 NSFL1C MAPRE1 ZNF687 TM6SF2 TEX101 SCG5 UBLCP1 ATP5MC2
RANBP3 GLMN ARID5A SLC18A2 S100A11 FOXR2 ILDR1 ANKRD33 RBMS2 DCAF8L2 PATE2 CIMAP1C SLCO1B1 KRTAP25-1 MRPL48 PTGR2 PI16 PSG4 CELSR2 ZNF214 SLC13A1

Set: NO11
Glioblastoma cell line (Cancer Dependency Map)
Link: https://depmap.org/portal/cell_line/ACH-001606
